Organism: Xenopus tropicalis
Source: Alliance of Genome Resources disease annotations
Evidence codes: IEA electronic annotation

Associated genes (6):
- dmbt1l (deleted in malignant brain tumors 1 protein like): marker via orthology, IEA based on CD163 (Hsa)
- elp1 (elongator acetyltransferase complex subunit 1): implicated via orthology, IEA based on Elp1 (Mmu)
- il18 (interleukin 18 gene 1): marker via orthology, IEA based on IL18 (Hsa)
- LOC100496716 (interleukin-18): marker via orthology, IEA based on IL18 (Hsa)
- rab27a (RAB27A, member RAS oncogene family): implicated via orthology, IEA based on Rab27a (Mmu)
- rc3h1 (ring finger and CCCH-type domains 1): implicated via orthology, IEA based on RC3H1 (Hsa)

Further genes annotated to more specific terms (13):
- LOC100489487 (perforin-1)
- LOC100493140 (perforin-1)
- LOC100493300 (perforin-1)
- LOC101732506 (perforin-1)
- mlph (melanophilin)
- myo5a (myosin VA)
- myo5b (myosin VB)
- myo5c (myosin VC)
- prf1 (perforin 1)
- prf1.2 (perforin 1 gene 2)
- stx11 (syntaxin 11)
- stxbp2 (syntaxin binding protein 2)
- unc13d (unc-13 homolog D)

Disease: hemophagocytic lymphohistiocytosis
A lymphatic system disease that is characterized by an expansion of the monocyte-macrophage population and intense hemophagocytosis. It can occur de novo, but more often occurs in the setting of another disorder, usually an infection or a malignancy. A clinical picture of fever, hepatosplenomegaly, lymphadenopathy and peripheral pancytopenia. The morphologic hallmark of this syndrome is the phagocytosis of hematopoietic elements by morphologically normal macrophages.
Identifier: DOID:0050120
Synonyms: haemophagocytic syndrome; hemophagocytic lymphohistiocytoses; hemophagocytic syndrome; hemophagocytic syndromes; HPLH; HPS
Parent terms: is a non-Langerhans-cell histiocytosis
Child terms with annotated genes: Griscelli syndrome (5); Familial Hemophagocytic Lymphohistiocytoses (9)
